Organism: Xenopus tropicalis
Source: Alliance of Genome Resources disease annotations
Evidence codes: IEA electronic annotation

Associated genes (1):
- tshr (thyroid stimulating hormone receptor): implicated via orthology, IEA based on TSHR (Hsa)

Disease: familial gestational hyperthyroidism
A hyperthyroidism that is characterized by promiscuous stimulation of the thyrotropin receptor by the excess chorionic gonadotropin and that has material basis in heterozygous mutation in the gene encoding the thyroid-stimulating hormone receptor (TSHR) on chromosome 14q31.
Identifier: DOID:0081102
Parent terms: is a autosomal dominant disease; is a hyperthyroidism; is a Pregnancy Complications
